Organism: Homo sapiens
Source: Harmonizome dataset NURSA Protein Complexes
Set type: protein complex
Association: protein-protein complex associations by identification of protein in complex recovered using IP-MS
Measurement: protein complex by immuno-precipitation followed by mass spectrometry

Genes (63):
- NUCLEOLIN (nucleolin multifunctional protein)
- WRNIP1 (WRN helicase interacting protein 1)
- ATF7IP (activating transcription factor 7 interacting protein)
- DSP (desmoplakin)
- UBA52 (ubiquitin A-52 residue ribosomal protein fusion product 1)
- CHCHD1 (coiled-coil-helix-coiled-coil-helix domain containing 1)
- H2BC10 (H2B clustered histone 10)
- TUBB2A (tubulin beta 2A class IIa)
- ALYREF (Aly/REF export factor)
- HSP90AB1 (heat shock protein 90 alpha family class B member 1)
- NDRG1 (N-myc downstream regulated 1)
- CSNK2A2 (casein kinase 2 alpha 2)
- IGFBP3 (insulin like growth factor binding protein 3)
- HNRNPU (heterogeneous nuclear ribonucleoprotein U)
- NUP188 (nucleoporin 188)
- UBQLN1 (ubiquilin 1)
- FBXL16 (F-box and leucine rich repeat protein 16)
- RPL7 (ribosomal protein L7)
- H4C1 (H4 clustered histone 1)
- CSNK2A1 (casein kinase 2 alpha 1)
- TUBB7P (tubulin beta 7 pseudogene)
- FLNA (filamin A)
- SAMSN1 (SAM domain, SH3 domain and nuclear localization signals 1)
- METTL8 (methyltransferase 8, tRNA N3-cytidine)
- TUBA3E (tubulin alpha 3e)
- SLC19A3 (solute carrier family 19 member 3)
- EIF3C (eukaryotic translation initiation factor 3 subunit C)
- FHAD1 (forkhead associated phosphopeptide binding domain 1)
- HSPA8 (heat shock protein family A (Hsp70) member 8)
- DDX17 (DEAD-box helicase 17)
- ITCH (itchy E3 ubiquitin protein ligase)
- RBBP7 (RB binding protein 7, chromatin remodeling factor)
- DCD (dermcidin)
- EEF1A1 (eukaryotic translation elongation factor 1 alpha 1)
- HSPA1B (heat shock protein family A (Hsp70) member 1B)
- OSBPL10 (oxysterol binding protein like 10)
- HSPB1 (heat shock protein family B (small) member 1)
- BLTP3A (bridge-like lipid transfer protein family member 3A)
- OSBPL9 (oxysterol binding protein like 9)
- RIOX2 (ribosomal oxygenase 2)
- HSPA2 (heat shock protein family A (Hsp70) member 2)
- LMNA (lamin A/C)
- UBQLN4 (ubiquilin 4)
- TUBB (tubulin beta class I)
- VIM (vimentin)
- HSP90AA1 (heat shock protein 90 alpha family class A member 1)
- RASSF5 (Ras association domain family member 5)
- OSBPL11 (oxysterol binding protein like 11)
- TOP2A (DNA topoisomerase II alpha)
- TUBB6 (tubulin beta 6 class V)
- EIF3J (eukaryotic translation initiation factor 3 subunit J)
- HSPA6 (heat shock protein family A (Hsp70) member 6)
- HSPA5 (heat shock protein family A (Hsp70) member 5)
- ACTG1 (actin gamma 1)
- MYH9 (myosin heavy chain 9)
- PCBP1 (poly(rC) binding protein 1)
- NACAD (NAC alpha domain containing)
- TUBB4B (tubulin beta 4B class IVb)
- PKD1L3 (polycystin 1 like 3, transient receptor potential channel interacting)
- JUP (junction plakoglobin)
- EEF1A2 (eukaryotic translation elongation factor 1 alpha 2)
- HOOK3 (hook microtubule tethering protein 3)
- PAF1 (PAF1 component of Paf1/RNA polymerase II complex)

Gene list: EPI-1114-1 (EGFR)
